Organism: Homo sapiens
Source: Harmonizome dataset GO Biological Process Annotations 2025
Set type: biological process
Association: gene-biological process associations from curated gene annotations
Measurement: association by literature curation

Genes (36):
TNIP1 TRAF6 IRAK4 LRRC19 TLR10 HSPD1 TLR4 TNIP3 BTK TLR6 BCL10 MAP3K7 RPS6KA3 TLR1 TLR2 TLR9 IKBKB IRAK3 REG3G IRAK1 TIRAP MAPKAPK2 LY96 TRAF3 SCIMP
TLR3 TICAM1 TLR8 MAPKAPK3 MYD88 CTSS TLR7 IRAK2 PLCG2 TLR5 RELA

Gene set: toll-like receptor signaling pathway
Any series of molecular signals generated as a consequence of binding to a toll-like receptor. Toll-like receptors directly bind pattern motifs from a variety of microbial sources to initiate innate immune response. (Gene Ontology, GO_0002224)
Link: http://amigo.geneontology.org/amigo/term/GO:0002224
